Organism: Homo sapiens
Source: DSigDB
Evidence: PubChem bioassay activity

Targets (1):
- DRD1 (dopamine receptor D1): Potency 2.5119 uM

Compound: benalfocin
